PD229849
Homo sapiens, Probes & Drugs

Targets (7):
- HTT (huntingtin): biochemical pActivity 4.45
- MAPT (microtubule associated protein tau): biochemical pActivity 4.9
- MITF (melanocyte inducing transcription factor): cellular pActivity 4.65
- RORC (RAR related orphan receptor C): biochemical pActivity 5.2
- TGR: biochemical pActivity 4.3
- TIMM10 (translocase of inner mitochondrial membrane 10): biochemical pActivity 4.44
- TIMM23 (translocase of inner mitochondrial membrane 23): biochemical pActivity 5.26
